Gene list: FOSB
Species: Homo sapiens
Database: Harmonizome dataset Pathway Commons Protein-Protein Interactions
Description: FBJ murine osteosarcoma viral oncogene homolog B. The Fos gene family consists of 4 members: FOS, FOSB, FOSL1, and FOSL2. These genes encode leucine zipper proteins that can dimerize with proteins of the JUN family, thereby forming the transcription factor complex AP-1. As such, the FOS proteins have been implicated as regulators of cell proliferation, differentiation, and transformation. Alternatively spliced transcript variants encoding different isoforms have been found for this gene. [provided by RefSeq, Jul 2008] (NCBI Entrez Gene Database, 2354)
Link: http://www.ncbi.nlm.nih.gov/gene/2354
Set type: interacting protein
Association: protein-protein associations from low-throughput or high-throughput protein-protein interaction data
Measurement: association by data aggregation

Genes (21):
ATF4, ATF7, FOSL2, SMAD3, SMAD4, JUND, JUN, ATF2, MECOM, YY1, BAG3, FOSL1, CSNK2A1, EP300, FOS, SRA1, CREBBP, MAFB, JUNB, CREB5, DDIT3
